Organism: Macaca mulatta
Source: Gene Ontology annotations
Aspect: biological process
Evidence codes: IEA electronic annotation

Genes annotated directly (1):
- AQP8 (aquaporin 8): involved in, IEA

Further genes annotated to more specific terms (1):
RHAG

GO term: methylammonium transport
The directed movement of methylammonium into, out of or within a cell, or between cells, by means of some agent such as a transporter or pore.
Identifier: GO:0015843
Parent terms: is a amine transport; is a one-carbon compound transport
Child terms with annotated genes: methylammonium transmembrane transport (1)
